# GGUUCCU

Organism: Mus musculus
Source: miEAA, miRBase Seed family mature

microRNAs (1):
mmu-miR-23b-5p
